Gene set: MP:0010762 abnormal microglial cell activation
Species: Mus musculus
Database: Enrichr library MGI Mammalian Phenotype 2017
Set type: genes associated with a phenotype

Genes (11):
- Adcyap1 (adenylate cyclase activating polypeptide 1)
- C2ORF71
- Ccl3 (C-C motif chemokine ligand 3)
- Ccr5 (C-C motif chemokine receptor 5)
- Il1r1 (interleukin 1 receptor, type I)
- Mfsd2a (MFSD2 lysolipid transporter A, lysophospholipid)
- Neil3 (nei like 3 (E. coli))
- Npc1 (NPC intracellular cholesterol transporter 1)
- Ppt1 (palmitoyl-protein thioesterase 1)
- Ptpn6 (protein tyrosine phosphatase, non-receptor type 6)
- Sarm1 (sterile alpha and HEAT/Armadillo motif containing 1)
